Organism: Saccharomyces cerevisiae S288C
Source: Alliance of Genome Resources disease annotations
Evidence codes: IEA electronic annotation

Associated genes (3):
- MYO4 (myosin 4): implicated via orthology, IEA based on Myo5a (Rno)
- JNM1 (Jnm1p): marker via orthology, IEA based on Dctn2 (Rno)
- MYO2 (myosin 2): implicated via orthology, IEA based on Myo5a (Rno)

Further genes annotated to more specific terms (120):
ABP1 AKL1 AMD2 APL4 ARC18 ARH1 ARK1 ATG7 ATG9 ATP6 BNI4 BUD16 BUD17 CDC11 CDC3 CNE1 COQ2 COR1 COX10 DAL5 DNM1 ECM10 FRE7 FUS3 FZO1
GEM1 GRX1 GRX2 GTT2 HDA1 HMG1 HMG2 HMX1 HNT3 HOG1 HRT3 HSF1 HSP31 HSP32 HSP33 HSP60 IKS1 INP51 INP52 INP53 KSS1 MAS1 MIP1 MIX17 MRK1
NHP10 NMA111 NSP1 NUS1 OGG1 PBP1 PEP5 PGI1 PGK1 PMC1 POR1 POR2 PPH21 PPH22 PRK1 PSD1 RGD2 RIM11 RPT2 RRD1 RRD2 RRN3 RUB1 SCH9 SDH1
SDH9 SEC18 SEC22 SFA1 SGF73 SHS1 SIR2 SMF1 SMF2 SMF3 SMY2 SNF1 SNO4 SOA1 SOD1 SOD2 SPC2 SPT15 SSA1 SSA2 SSA3 SSA4 SSC1 SSE2 STV1
SWA2 SYH1 SYP1 TEL1 THI73 TIF4631 TNA1 VAC14 VPH1 VPS13 VPS27 VPS34 VPS35 VPS41 YAK1 YHR022C YIF1 YNR064C YPK9 YUH1

Disease: synucleinopathy
A neurodegenerative disease that is characterized by the abnormal accumulation of aggregates of alpha-synuclein protein in neurons, nerve fibres or glial cells.
Identifier: DOID:0050890
Synonyms: alpha synucleinopathies; alpha-synucleinopathy; alpha synuclein pathologies; alpha synuclein pathology; a-synucleinopathies; a-synucleinopathy
Parent terms: is a neurodegenerative disease; is a Proteostasis Deficiencies
Child terms with annotated genes: Parkinson's disease (114); multiple system atrophy (8)
